TBP-class protein binding
Mus musculus, Gene Ontology annotations

Binding to a member of the class of TATA-binding proteins (TBP), including any of the TBP-related factors (TRFs).

Identifier: GO:0017025
Parent terms: is a general transcription initiation factor binding
Aspect: molecular function
Evidence codes: IBA biological aspect of ancestor; IDA direct assay; IEA electronic annotation; IPI physical interaction; ISO sequence orthology

Genes annotated directly (13):
- Brf1 (BRF1, RNA polymerase III transcription initiation factor 90 kDa subunit): enables, IEA
- Brf2 (BRF2, RNA polymerase III transcription initiation factor 50kDa subunit): enables, IBA
- Btaf1 (B-TFIID TATA-box binding protein associated factor 1): enables, IEA
- Cand1 (cullin associated and neddylation disassociated 1): enables, ISO; IEA
- Cand2 (cullin associated and neddylation dissociated 2 (putative)): enables, IDA PMID:10441524; ISO; IEA
- Dr1 (down-regulator of transcription 1): enables, IBA; IEA; ISO
- Gtf2a2 (general transcription factor II A, 2): enables, IBA; IEA; ISO
- Gtf2b (general transcription factor IIB): enables, IEA; IBA; ISO
- Naca (nascent polypeptide-associated complex alpha polypeptide): enables, IDA PMID:9488445
- Psmc5 (protease (prosome, macropain) 26S subunit, ATPase 5): enables, ISO; IEA
- Taf1 (TATA-box binding protein associated factor 1): enables, IEA; IBA; ISO
- Taf12 (TATA-box binding protein associated factor 12): enables, IBA
- Utf1 (undifferentiated embryonic cell transcription factor 1): enables, IPI with Tbp PMID:9748258

Genes annotated directly: enables, ISO (7):
Nr3c2, Nkx2-1, Rnf4, Ahr, Psmc1, Hnrnpf, Psmc2

Genes annotated directly: enables, IEA; ISO (10):
Thra Drap1 Ruvbl1 Gtf2a1 Nr3c1 Yeats2 Taf11 Ruvbl2 Taf13 Esr1
